Organism: Mus musculus (genes given as human orthologs)
Source: Harmonizome dataset MPO Gene-Phenotype Associations
Set type: phenotype
Association: gene-phenotype associations from phenotyping studies of knockout mice
Measurement: association by various assays depending on phenotype

Genes (59):
- CLIC4 (CLIC family member 4)
- MAP3K8 (mitogen-activated protein kinase kinase kinase 8)
- PYCARD (PYD and CARD domain containing)
- CASP4 (caspase 4)
- TLR4 (toll like receptor 4)
- CCR4 (C-C motif chemokine receptor 4)
- PTGS2 (prostaglandin-endoperoxide synthase 2)
- IL18 (interleukin 18)
- TNFRSF1A (TNF receptor superfamily member 1A)
- NSMAF (neutral sphingomyelinase activation associated factor)
- CCR5 (C-C motif chemokine receptor 5)
- BDKRB1 (bradykinin receptor B1)
- MAPKAPK2 (MAPK activated protein kinase 2)
- IL13RA2 (interleukin 13 receptor subunit alpha 2)
- TICAM1 (TIR domain containing adaptor molecule 1)
- CCKBR (cholecystokinin B receptor)
- IFNGR1 (interferon gamma receptor 1)
- LITAF (lipopolysaccharide induced TNF factor)
- NOD2 (nucleotide binding oligomerization domain containing 2)
- IL33 (interleukin 33)
- CAV1 (caveolin 1)
- STAT1 (signal transducer and activator of transcription 1)
- TGM2 (transglutaminase 2)
- TERF2IP (TERF2 interacting protein)
- F3 (coagulation factor III, tissue factor)
- IRAK2 (interleukin 1 receptor associated kinase 2)
- BID (BH3 interacting domain death agonist)
- APBA3 (amyloid beta precursor protein binding family A member 3)
- F2 (coagulation factor II, thrombin)
- PLA2R1 (phospholipase A2 receptor 1)
- LY96 (lymphocyte antigen 96)
- CD14 (CD14 molecule)
- APCS (amyloid P component, serum)
- TNF (tumor necrosis factor)
- IRAK4 (interleukin 1 receptor associated kinase 4)
- GCA (grancalcin)
- F2RL1 (F2R like trypsin receptor 1)
- TRPV1 (transient receptor potential cation channel subfamily V member 1)
- CEBPB (CCAAT enhancer binding protein beta)
- LTA (lymphotoxin alpha)
- NFKBIB (NFKB inhibitor beta)
- MIF (macrophage migration inhibitory factor)
- NLRP10 (NLR family pyrin domain containing 10)
- ICAM1 (intercellular adhesion molecule 1)
- BIRC3 (baculoviral IAP repeat containing 3)
- NLRP3 (NLR family pyrin domain containing 3)
- NOS2 (nitric oxide synthase 2)
- F2R (coagulation factor II thrombin receptor)
- S1PR3 (sphingosine-1-phosphate receptor 3)
- SPHK1 (sphingosine kinase 1)
- ITGAL (integrin subunit alpha L)
- ENPP2 (ectonucleotide pyrophosphatase/phosphodiesterase 2)
- CXCL6 (C-X-C motif chemokine ligand 6)
- NR1H3 (nuclear receptor subfamily 1 group H member 3)
- S100A9 (S100 calcium binding protein A9)
- IKBKG (inhibitor of nuclear factor kappa B kinase regulatory subunit gamma)
- PARP1 (poly(ADP-ribose) polymerase 1)
- UBE2N (ubiquitin conjugating enzyme E2 N)
- PELI1 (pellino E3 ubiquitin protein ligase 1)

Set: decreased susceptibility to endotoxin shock
less than the expected early reaction of the microcirculation to endotoxins such as LPS, characterized by movement of fluid and leukocytes from the blood into extravascular tissues and often resulting in death (Mammalian Phenotype Ontology, MP_0008734)
Link: http://www.informatics.jax.org/searches/Phat.cgi?id=MP:0008734
